Organism: Danio rerio
Source: Alliance of Genome Resources disease annotations
Evidence codes: IEA electronic annotation

Associated genes (32):
- calm3a (calmodulin 3a (phosphorylase kinase, delta)): implicated via orthology, IEA based on CALM3 (Hsa)
- calm3b (calmodulin 3b (phosphorylase kinase, delta)): implicated via orthology, IEA based on CALM3 (Hsa)
- corin (corin, serine peptidase): implicated via orthology, IEA based on CORIN (Hsa)
- fhod3a (formin homology 2 domain containing 3a): implicated via orthology, IEA based on FHOD3 (Hsa)
- fhod3b (formin homology 2 domain containing 3b): implicated via orthology, IEA based on FHOD3 (Hsa)
- klhl24a (kelch like family member 24a): implicated via orthology, IEA based on KLHL24 (Hsa)
- klhl24b (kelch like family member 24b): implicated via orthology, IEA based on KLHL24 (Hsa)
- mybpc3 (myosin binding protein C3): implicated via orthology, IEA based on MYBPC3 (Hsa)
- myh6 (myosin, heavy chain 6, cardiac muscle, alpha): implicated via orthology, IEA based on Mhc (Dme)
- myh7 (myosin heavy chain 7): implicated via orthology, IEA based on Mhc (Dme)
- myh7l (myosin heavy chain 7-like): implicated via orthology, IEA based on Mhc (Dme)
- myhb (myosin, heavy chain b): implicated via orthology, IEA based on Mhc (Dme)
- myhc4 (myosin heavy chain 4): implicated via orthology, IEA based on Mhc (Dme)
- myhz1.1 (myosin, heavy polypeptide 1.1, skeletal muscle): implicated via orthology, IEA based on Mhc (Dme)
- myhz1.1l (myosin, heavy polypeptide 1.1, like): implicated via orthology, IEA based on Mhc (Dme)
- myhz1.2 (myosin, heavy polypeptide 1.2, skeletal muscle): implicated via orthology, IEA based on Mhc (Dme)
- myhz1.3 (myosin, heavy polypeptide 1.3, skeletal muscle): implicated via orthology, IEA based on Mhc (Dme)
- myhz2 (myosin, heavy polypeptide 2, fast muscle specific): implicated via orthology, IEA based on Mhc (Dme)
- myl2a (myosin, light chain 2a, regulatory, cardiac, slow): implicated via orthology, IEA based on MYL2 (Hsa)
- myl2b (myosin, light chain 2b, regulatory, cardiac, slow): implicated via orthology, IEA based on MYL2 (Hsa)
- myl9a (myosin, light chain 9a, regulatory): implicated via orthology, IEA based on MYL9 (Hsa)
- myl9b (myosin, light chain 9b, regulatory): implicated via orthology, IEA based on MYL9 (Hsa)
- smyhc1 (slow myosin heavy chain 1): implicated via orthology, IEA based on Mhc (Dme)
- smyhc2 (slow myosin heavy chain 2): implicated via orthology, IEA based on Mhc (Dme)
- smyhc3 (slow myosin heavy chain 3): implicated via orthology, IEA based on Mhc (Dme)
- tnnt2a (troponin T type 2a (cardiac)): implicated via orthology, IEA based on TNNT2 (Hsa)
- tnnt2b (troponin T type 2b (cardiac)): implicated via orthology, IEA based on TNNT2 (Hsa)
- tnnt2c (troponin T2c, cardiac): implicated via orthology, IEA based on TNNT2 (Hsa)
- tpm1 (tropomyosin 1 (alpha)): implicated via orthology, IEA based on TPM1 (Hsa)
- tpma (alpha-tropomyosin): implicated via orthology, IEA based on TPM1 (Hsa)
- trim63a (tripartite motif containing 63a): implicated via orthology, IEA based on TRIM63 (Hsa)
- trim63b (tripartite motif containing 63b): implicated via orthology, IEA based on TRIM63 (Hsa)

Further genes annotated to more specific terms (42):
tnnc1a, ttn.2, prkag2b, myl13, prkag2a, acta1b, vcla, mylpfa, nexn, alpk3b, vclb, flnca, zmp:0000000930, myo6a, tnni2b.2, ttn.1, cav3, myoz2b, tcap, tnni2a.4, tnni2a.1, jph2, flncb, acta1a, tnni2a.3,
actc2, tnni2a.2, actb1, tnnt2e, myl7, acte1, myoz2a, tnnc1b, actc1b, mylpfb, alpk3a, csrp3, myo6b, actc1a, tnni2b.1, myl10, pln1

Disease: familial hypertrophic cardiomyopathy
A hypertrophic cardiomyopathy that is characterized by thickening of the heart muscle and has material basis in autosomal dominant inheritance of one or more gene mutations.
Identifier: DOID:0080326
Synonyms: familial asymmetric septal hypertrophy; familial hypertrophic cardiomyopathies; familial ventricular hypertrophy; hereditary ventricular hypertrophies; hereditary ventricular hypertrophy; obstructive asymmetric septal hypertrophy
Parent terms: is a hypertrophic cardiomyopathy; is a genetic disease
Child terms with annotated genes: hypertrophic cardiomyopathy 27 (2); hypertrophic cardiomyopathy 1 (7); hypertrophic cardiomyopathy 2 (4); hypertrophic cardiomyopathy 3 (2); hypertrophic cardiomyopathy 4 (1); hypertrophic cardiomyopathy 6 (2); hypertrophic cardiomyopathy 7 (6); hypertrophic cardiomyopathy 8 (1); hypertrophic cardiomyopathy 9 (2); hypertrophic cardiomyopathy 10 (6); hypertrophic cardiomyopathy 11 (7); hypertrophic cardiomyopathy 12 (1); hypertrophic cardiomyopathy 13 (2); hypertrophic cardiomyopathy 14 (5); hypertrophic cardiomyopathy 15 (2); hypertrophic cardiomyopathy 16 (2); hypertrophic cardiomyopathy 17 (1); hypertrophic cardiomyopathy 18 (1); hypertrophic cardiomyopathy 20 (1); hypertrophic cardiomyopathy 26 (2); hypertrophic cardiomyopathy 25 (2); autosomal dominant nonsyndromic deafness 22 (2)
